# 2q24 microdeletion syndrome ORPHA:1617

Organism: Homo sapiens
Source: Enrichr library Orphanet Augmented 2021
Set type: genes associated with a disease
Resource: http://www.orphadata.org/

Genes (101):
ADGRA1, AMER2, AMER3, ANKS1B, AP3B2, ATCAY, ATP2B3, CABP1, CACNA1A, CACNG2, CACNG3, CACNG8, CAMK2A, CELF4, CELF5, CLVS2, CNDP1, CNTN2, CNTNAP5, CRB1, CREG2, CSMD3, CTNNA2, CYP46A1, DGKB,
DPP6, ELAVL3, FRRS1L, FUT9, GABBR2, GABRA1, GABRA2, GABRG1, GABRG2, GAD2, GFAP, GPM6A, GPR26, GRIA2, GRIA4, GRIN2B, GRM1, GRM3, GRM5, HCN1, HTR5A, KCNC2, KCNJ6, KCNJ9, KSR2,
LGI1, LRTM2, MCF2L2, MIR9-1HG, MMD2, MOBP, MOG, MYT1L, NAPB, NCAN, NEUROD2, NEUROD6, NSG2, NTRK3, NTSR2, OPALIN, PEX5L, RALYL, RBFOX3, RFX4, SCN1A, SCN2B, SCN3B, SCRT1, SLC12A5,
SLC17A6, SLC17A7, SLC1A2, SLC24A2, SLC39A12, SLC7A14, SLITRK1, SLITRK2, SOHLH1, SRRM4, ST8SIA5, STMN4, SV2B, SVOP, SYNPR, SYP, SYT16, SYT5, TBR1, TCEAL6, TMEM130, TNR, UNC13C, VSTM2A, VWC2L,
XKR4
